glutamate 5-kinase activity
Rattus norvegicus, Gene Ontology annotations

Catalysis of the reaction: L-glutamate + ATP = L-glutamyl 5-phosphate + ADP + H+.

Identifier: GO:0004349
Parent terms: is a phosphotransferase activity, carboxyl group as acceptor; is a amino acid kinase activity
Aspect: molecular function
Evidence codes: IEA electronic annotation; ISO sequence orthology

Genes annotated directly (1):
- Aldh18a1 (aldehyde dehydrogenase 18 family, member A1): enables, IEA; ISO
